protein urmylation
Schizosaccharomyces pombe, Gene Ontology annotations

Covalent attachment of the ubiquitin-like protein URM1 to another protein.

Identifier: GO:0032447
Parent terms: is a protein modification by small protein conjugation
Aspect: biological process
Evidence codes: IBA biological aspect of ancestor; IEA electronic annotation

Genes annotated directly (4):
- urm1 (ubiquitin-like protein modifier Urm1): involved in, IBA; IEA
- uba42 (thiosulfate sulfurtransferase): involved in, IBA; IEA
- ctu1 (cytosolic thiouridylase subunit Ctu1): involved in, IEA
- ctu2 (cytosolic thiouridylase subunit Ctu2): involved in, IEA
